Organism: Caenorhabditis elegans
Source: Alliance of Genome Resources disease annotations
Evidence codes: IEA electronic annotation; IMP mutant phenotype

Associated genes (200):
- aat-1: marker via orthology, IEA based on Slc7a5 (Rno)
- aat-2: marker via orthology, IEA based on Slc7a5 (Rno)
- aat-3: marker via orthology, IEA based on Slc7a5 (Rno)
- ace-1: implicated via orthology, IEA based on ACHE (Hsa), BCHE (Hsa)
- ace-2: implicated via orthology, IEA based on BCHE (Hsa)
- ace-3: implicated via orthology, IEA based on ACHE (Hsa)
- ace-4: implicated via orthology, IEA based on ACHE (Hsa)
- acn-1: marker via orthology, IEA based on Ace (Rno) | implicated via orthology, IEA based on ACE (Hsa)
- akt-1: marker via orthology, IEA based on Akt1 (Rno)
- akt-2: marker via orthology, IEA based on Akt1 (Rno)
- aldo-1: marker via orthology, IEA based on Aldoa (Rno)
- aldo-2 (Fructose-bisphosphate aldolase 2): marker via orthology, IEA based on Aldoa (Rno)
- asp-15: marker via orthology, IEA based on Ren (Rno)
- asp-17: marker via orthology, IEA based on Ren (Rno)
- asp-4: marker via orthology, IEA based on Ren (Rno)
- asp-7: marker via orthology, IEA based on Ren (Rno)
- atf-2 (Transcription factor atf-2): marker via orthology, IEA based on Atf2 (Rno)
- atm-1: marker via orthology, IEA based on ATM (Hsa)
- B0205.4: implicated via orthology, IEA based on FUT2 (Hsa)
- bah-1: implicated, IMP PMID:19707590
- bah-3: implicated, IMP PMID:14600234
- bli-3: marker via orthology, IEA based on DUOX2 (Hsa)
- C05C9.1: implicated via orthology, IEA based on LBP (Hsa) | marker via orthology, IEA based on LBP (Hsa); IEA based on LBP (Hsa), Lbp (Rno)
- C06E8.5: marker via orthology, IEA based on LBP (Hsa), Lbp (Rno); IEA based on LBP (Hsa) | implicated via orthology, IEA based on LBP (Hsa)
- C32F10.8: marker via orthology, IEA based on Gpt (Rno)
- C55C3.1: marker via orthology, IEA based on LBP (Hsa) | implicated via orthology, IEA based on LBP (Hsa)
- cat-4: marker via orthology, IEA based on Gch1 (Rno)
- cbp-1: marker via orthology, IEA based on Ep300 (Rno)
- cbs-1: marker via orthology, IEA based on Cbs (Rno)
- cbs-2: marker via orthology, IEA based on Cbs (Rno)
- ced-3: marker via orthology, IEA based on Casp3 (Rno)
- ced-9: marker via orthology, IEA based on Bcl2 (Rno)
- cest-2.3: implicated via orthology, IEA based on ACHE (Hsa)
- cri-2: marker via orthology, IEA based on Timp3 (Rno)
- cts-1 (putative citrate synthase, mitochondrial): marker via orthology, IEA based on Cs (Rno)
- cyd-1: marker via orthology, IEA based on CCND2 (Hsa)
- cyp-13A1 (Putative cytochrome P450 CYP13A1): implicated via orthology, IEA based on Tbxas1 (Rno)
- cyp-13A10: implicated via orthology, IEA based on Tbxas1 (Rno)
- cyp-13A11: implicated via orthology, IEA based on Tbxas1 (Rno)
- cyp-13A12: implicated via orthology, IEA based on Tbxas1 (Rno)
- cyp-13A2: implicated via orthology, IEA based on Tbxas1 (Rno)
- cyp-13A3: implicated via orthology, IEA based on Tbxas1 (Rno)
- cyp-13A4: implicated via orthology, IEA based on Tbxas1 (Rno)
- cyp-13A5: implicated via orthology, IEA based on Tbxas1 (Rno)
- cyp-13A6: implicated via orthology, IEA based on Tbxas1 (Rno)
- cyp-13A7: implicated via orthology, IEA based on Tbxas1 (Rno)
- cyp-13A8: implicated via orthology, IEA based on Tbxas1 (Rno)
- cyp-13B1: implicated via orthology, IEA based on Tbxas1 (Rno)
- cyp-13B2: implicated via orthology, IEA based on Tbxas1 (Rno)
- cyp-23A1: implicated via orthology, IEA based on CYP2C19 (Hsa)
- cyp-25A2 (Cytochrome P450): implicated via orthology, IEA based on Tbxas1 (Rno)
- cyp-33A1: implicated via orthology, IEA based on CYP2C19 (Hsa)
- cyp-33B1: implicated via orthology, IEA based on CYP2C19 (Hsa)
- cyp-33C1: implicated via orthology, IEA based on CYP2C19 (Hsa)
- cyp-33C11: implicated via orthology, IEA based on CYP2C19 (Hsa)
- cyp-33C12: implicated via orthology, IEA based on CYP2C19 (Hsa)
- cyp-33C2: implicated via orthology, IEA based on CYP2C19 (Hsa)
- cyp-33C3: implicated via orthology, IEA based on CYP2C19 (Hsa)
- cyp-33C4: implicated via orthology, IEA based on CYP2C19 (Hsa)
- cyp-33C5: implicated via orthology, IEA based on CYP2C19 (Hsa)
- cyp-33C6 (CYtochrome P450 family): implicated via orthology, IEA based on CYP2C19 (Hsa)
- cyp-33C7: implicated via orthology, IEA based on CYP2C19 (Hsa)
- cyp-33C8: implicated via orthology, IEA based on CYP2C19 (Hsa)
- cyp-33C9: implicated via orthology, IEA based on CYP2C19 (Hsa)
- cyp-33D1: implicated via orthology, IEA based on CYP2C19 (Hsa)
- cyp-33D3 (CYtochrome P450 family): implicated via orthology, IEA based on CYP2C19 (Hsa)
- cyp-33E1: implicated via orthology, IEA based on CYP2C19 (Hsa)
- cyp-33E2: implicated via orthology, IEA based on CYP2C19 (Hsa)
- cyp-34A1: implicated via orthology, IEA based on CYP2C19 (Hsa)
- cyp-34A10: implicated via orthology, IEA based on CYP2C19 (Hsa)
- cyp-34A2: implicated via orthology, IEA based on CYP2C19 (Hsa)
- cyp-34A5: implicated via orthology, IEA based on CYP2C19 (Hsa)
- cyp-34A6: implicated via orthology, IEA based on CYP2C19 (Hsa)
- cyp-34A7: implicated via orthology, IEA based on CYP2C19 (Hsa)
- cyp-34A8: implicated via orthology, IEA based on CYP2C19 (Hsa)
- cyp-34A9: implicated via orthology, IEA based on CYP2C19 (Hsa)
- cyp-35A1: implicated via orthology, IEA based on CYP2C19 (Hsa)
- cyp-35A2: implicated via orthology, IEA based on CYP2C19 (Hsa)
- cyp-35A3: implicated via orthology, IEA based on CYP2C19 (Hsa)
- cyp-35A4: implicated via orthology, IEA based on CYP2C19 (Hsa)
- cyp-35A5: implicated via orthology, IEA based on CYP2C19 (Hsa)
- cyp-35B1: implicated via orthology, IEA based on CYP2C19 (Hsa)
- cyp-35B2: implicated via orthology, IEA based on CYP2C19 (Hsa)
- cyp-35B3: implicated via orthology, IEA based on CYP2C19 (Hsa)
- cyp-35C1: implicated via orthology, IEA based on CYP2C19 (Hsa)
- cyp-35D1: implicated via orthology, IEA based on CYP2C19 (Hsa)
- cyp-36A1: implicated via orthology, IEA based on CYP2C19 (Hsa)
- dach-1: implicated via orthology, IEA based on CYP2C19 (Hsa)
- daf-1 (Cell surface receptor daf-1): marker via orthology, IEA based on ACVR1B (Hsa)
- daf-18: marker via orthology, IEA based on PTEN (Hsa)
- dop-1: implicated, IMP (vs100) PMID:39369984
- duox-2: marker via orthology, IEA based on DUOX2 (Hsa)
- egl-3: marker via orthology, IEA based on Pcsk2 (Rno)
- exc-14: implicated via orthology, IEA based on BIRC3 (Hsa)
- F01G10.10: marker via orthology, IEA based on LBP (Hsa), Lbp (Rno); IEA based on LBP (Hsa) | implicated via orthology, IEA based on LBP (Hsa)
- F46H5.4: implicated via orthology, IEA based on DOCK8 (Hsa)
- F56A4.3: implicated via orthology, IEA based on GSTP1 (Hsa)
- F56A4.4: implicated via orthology, IEA based on GSTP1 (Hsa)
- F56C11.3: marker via orthology, IEA based on Gfer (Rno)
- gcs-1: implicated via orthology, IEA based on GCLC (Hsa)
- gsr-1: marker via orthology, IEA based on Gsr (Rno)
- gst-1: implicated via orthology, IEA based on GSTP1 (Hsa)
- gst-10: implicated via orthology, IEA based on GSTP1 (Hsa)
- gst-23: implicated via orthology, IEA based on GSTP1 (Hsa)
- gst-25: implicated via orthology, IEA based on GSTP1 (Hsa)
- gst-41: implicated via orthology, IEA based on GSTP1 (Hsa)
- hmg-1.2: marker via orthology, IEA based on Hmgb1 (Rno)
- hmgr-1: implicated via orthology, IEA based on HMGCR (Hsa)
- hsf-1: implicated via orthology, IEA based on Hsf1 (Rno)
- hsp-60: marker via orthology, IEA based on Hspd1 (Rno)
- jnk-1: marker via orthology, IEA based on MAPK8 (Hsa), Mapk8 (Rno)
- K05F1.6: implicated via orthology, IEA based on Slc22a1 (Rno), Slc22a2 (Rno)
- kpc-1 (Furin-like protease kpc-1): implicated, IMP (gk8) PMID:39369984
- let-23: marker via orthology, IEA based on EGFR (Hsa), ERBB2 (Hsa)
- let-756: implicated via orthology, IEA based on FGF2 (Hsa), FGF7 (Hsa)
- manf-1: implicated, IMP PMID:31138438
- mif-1: marker via orthology, IEA based on Mif (Rno)
- mlt-11: implicated via orthology, IEA based on TFPI (Hsa)
- mod-5: implicated via orthology, IEA based on SLC6A4 (Hsa)
- mrp-1: marker via orthology, IEA based on Abcc2 (Rno)
- mrp-2: marker via orthology, IEA based on Abcc2 (Rno)
- mrp-7 (Multidrug resistance protein mrp-7): marker via orthology, IEA based on Abcc2 (Rno)
- mthf-1: implicated via orthology, IEA based on MTHFR (Hsa)
- myo-1: marker via orthology, IEA based on Myh7 (Rno)
- myo-2: marker via orthology, IEA based on Myh6 (Rno), Myh7 (Rno)
- myo-3: marker via orthology, IEA based on Myh6 (Rno), Myh7 (Rno)
- myo-5: marker via orthology, IEA based on Myh6 (Rno), Myh7 (Rno)
- nep-2: implicated via orthology, IEA based on Mme (Rno)
- nep-3: implicated via orthology, IEA based on Mme (Rno)
- nep-6: implicated via orthology, IEA based on Mme (Rno)
- nhx-2: implicated via orthology, IEA based on SLC9A3 (Hsa)
- nhx-3: implicated via orthology, IEA based on SLC9A3 (Hsa)
- nhx-6: implicated via orthology, IEA based on SLC9A3 (Hsa)
- nhx-9: implicated via orthology, IEA based on SLC9A3 (Hsa)
- nsy-1: implicated, IMP PMID:17339204
- oct-1: implicated via orthology, IEA based on Slc22a1 (Rno), Slc22a2 (Rno)
- octr-1: marker via orthology, IEA based on Adra2a (Rno)
- ost-1: marker via orthology, IEA based on Sparc (Rno)
- paf-1: marker via orthology, IEA based on Pla2g7 (Rno)
- paf-2: marker via orthology, IEA based on Pla2g7 (Rno)
- paqr-1: marker via orthology, IEA based on Adipor2 (Rno)
- paqr-2: marker via orthology, IEA based on Adipor2 (Rno)
- pat-2 (Integrin alpha pat-2): implicated via orthology, IEA based on Itga2b (Rno)
- pat-3: implicated via orthology, IEA based on Itgb3 (Rno)
- pck-1: marker via orthology, IEA based on Pck1 (Rno), Pck2 (Rno)
- pck-2: marker via orthology, IEA based on Pck1 (Rno), Pck2 (Rno)
- pgp-1: implicated via orthology, IEA based on ABCB1 (Hsa) | marker via orthology, IEA based on Abcb1b (Rno)
- pgp-12: marker via orthology, IEA based on Abcb11 (Rno), Abcb1b (Rno) | implicated via orthology, IEA based on ABCB1 (Hsa)
- pgp-14: marker via orthology, IEA based on Abcb11 (Rno), Abcb1b (Rno) | implicated via orthology, IEA based on ABCB1 (Hsa)
- pgp-2: implicated via orthology, IEA based on ABCB1 (Hsa) | marker via orthology, IEA based on Abcb11 (Rno), Abcb1b (Rno)
- pgp-3: implicated via orthology, IEA based on ABCB1 (Hsa) | marker via orthology, IEA based on Abcb11 (Rno), Abcb1b (Rno)
- pgp-4: implicated via orthology, IEA based on ABCB1 (Hsa) | marker via orthology, IEA based on Abcb11 (Rno), Abcb1b (Rno)
- pgp-5: implicated via orthology, IEA based on ABCB1 (Hsa) | marker via orthology, IEA based on Abcb1b (Rno)
- pgp-6 (P-GlycoProtein related): implicated via orthology, IEA based on ABCB1 (Hsa) | marker via orthology, IEA based on Abcb11 (Rno), Abcb1b (Rno)
- pgp-7: implicated via orthology, IEA based on ABCB1 (Hsa) | marker via orthology, IEA based on Abcb11 (Rno), Abcb1b (Rno)
- pgp-8: implicated via orthology, IEA based on ABCB1 (Hsa) | marker via orthology, IEA based on Abcb11 (Rno), Abcb1b (Rno)
- pgp-9: implicated via orthology, IEA based on ABCB1 (Hsa) | marker via orthology, IEA based on Abcb1b (Rno)
- pik-1: marker via orthology, IEA based on IRAK3 (Hsa)
- pmk-1: marker via orthology, IEA based on Mapk14 (Rno)
- pmk-2: marker via orthology, IEA based on Mapk14 (Rno)
- ptp-2: implicated via orthology, IEA based on PTPN11 (Hsa)
- rme-2 (EGF-like domain-containing protein): marker via orthology, IEA based on EGF (Hsa)
- sdn-1: implicated via orthology, IEA based on Sdc4 (Rno)
- sex-1: marker via orthology, IEA based on Pparg (Rno)
- skn-1: marker via orthology, IEA based on Nfe2l2 (Rno)
- sknr-1 (BZIP domain-containing protein): marker via orthology, IEA based on Nfe2l2 (Rno)
- sma-6: marker via orthology, IEA based on ACVR1B (Hsa)
- smf-1: implicated via orthology, IEA based on SLC11A1 (Hsa)
- smf-2 (NRAMP-like transporter smf-2): implicated via orthology, IEA based on SLC11A1 (Hsa)
- smf-3: implicated via orthology, IEA based on SLC11A1 (Hsa)
- snf-6: implicated via orthology, IEA based on SLC6A14 (Hsa)
- soc-1: implicated via orthology, IEA based on GAB1 (Hsa)
- srf-1: implicated, IMP PMID:17339204
- srf-2: implicated, IMP (yj262) PMID:17339204
- srf-3: implicated, IMP PMID:14600234
- srf-4: implicated, IMP PMID:14600234
- srf-8: implicated, IMP PMID:18515487
- srp-2: implicated via orthology, IEA based on SERPING1 (Hsa), Serpinc1 (Rno), Serpine1 (Rno) | marker via orthology, IEA based on Serpinc1 (Rno), Serpine1 (Rno)
- srp-6: marker via orthology, IEA based on Serpinc1 (Rno) | implicated via orthology, IEA based on SERPING1 (Hsa), Serpinc1 (Rno)
- srp-7: marker via orthology, IEA based on Serpinc1 (Rno) | implicated via orthology, IEA based on SERPINC1 (Hsa), SERPING1 (Hsa), Serpinc1 (Rno)
- srp-8: marker via orthology, IEA based on Serpinc1 (Rno) | implicated via orthology, IEA based on SERPINC1 (Hsa), SERPING1 (Hsa), Serpinc1 (Rno)
- sta-1: implicated via orthology, IEA based on Stat5b (Rno)
- sulp-7: implicated via orthology, IEA based on SLC26A9 (Hsa)
- sulp-8: implicated via orthology, IEA based on SLC26A9 (Hsa)
- T06A4.1: marker via orthology, IEA based on Cpb2 (Rno)
- T19C3.5: implicated via orthology, IEA based on LBP (Hsa) | marker via orthology, IEA based on LBP (Hsa), Lbp (Rno); IEA based on LBP (Hsa)
- tag-290: implicated via orthology, IEA based on TFPI (Hsa)
- tol-1: implicated via orthology, IEA based on Tlr4 (Rno)
- unc-17: marker via orthology, IEA based on Slc18a3 (Rno)
- unc-54: marker via orthology, IEA based on Myh6 (Rno), Myh7 (Rno)
- W01A8.6 (Peptidase M14 domain-containing protein): marker via orthology, IEA based on Cpb2 (Rno)
- W01C8.5: implicated via orthology, IEA based on THBD (Hsa) | marker via orthology, IEA based on Thbd (Rno)
- xrn-1: implicated via orthology, IEA based on XRN1 (Hsa)
- Y45G12C.3: implicated via orthology, IEA based on GSTP1 (Hsa)
- Y4C6B.2: marker via orthology, IEA based on Slc38a5 (Rno)
- Y55F3BR.2 (BPTI/Kunitz inhibitor domain-containing protein;EB domain-containing protein): implicated via orthology, IEA based on TFPI (Hsa)
- Y59C2A.1: marker via orthology, IEA based on Cpb2 (Rno)
- ZK686.3: implicated, IMP PMID:32130226
- zmp-5: marker via orthology, IEA based on Mmp3 (Rno)
- zmp-6 (Peptidase metallopeptidase domain-containing protein): marker via orthology, IEA based on Mmp3 (Rno)

Further genes annotated to more specific terms (123):
nhr-48, F11E6.8, src-2, scav-1, scav-2, gap-2, fzo-1, npr-24, ZC513.2, apl-1, C29E4.10, chil-8, skpo-2, F26A3.4, asp-5, grd-2, haf-7, chil-17, haf-8, tbx-33, scav-3, dpy-10, zmp-2, hsp-1, ctl-2,
xpd-1, H14N18.4, asp-18, pde-4, cyn-7, T04A8.7, hog-1, asp-16, swsn-1, abce-1, T22F3.12, scav-6, adah-1, gpd-1, aph-2, chil-15, lec-12, ced-10, nhr-23, pop-1, gpd-2, scav-5, chil-13, lev-9, chil-23,
asp-1, gpd-4, asp-12, ptpn-22, K03B8.6, vab-1, chil-18, C53D5.5, skpo-1, pen-2, mlt-7, cyn-2, cdk-5, scav-4, daf-12, clec-224, col-48, imp-1, chil-2, gsnl-1, C04F12.8, lec-1, ckr-1, lpin-1, cyn-3,
twk-46, jun-1, parp-1, T03D8.6, C03H5.4, grk-2, cht-1, C06G1.1, set-28, enol-1, grd-11, F25D1.3, asp-3, ctl-1, adm-4, zmp-3, aph-1, lec-3, ctl-3, ckr-2, wrt-7, lec-7, lec-8, sel-12, wrt-8,
chil-11, cyn-1, akir-1, wrt-4, hlh-8, swsn-4, Y7A9A.1, wrt-1, lec-5, zag-1, tra-1, F26E4.7, C53D6.7, rga-8, F49F1.11, chil-24, F46A8.3, gpd-3, wrt-6, grd-1, cyp-44A1, pdr-1, lec-4

Disease: bacterial infectious disease
A disease by infectious agent that results in infection, has material basis in Bacteria.
Identifier: DOID:104
Synonyms: bacterial infection; bacterial infections
Parent terms: is a Bacterial Infections and Mycoses
Child terms with annotated genes: bacterial sepsis (5); primary bacterial infectious disease (114); commensal bacterial infectious disease (25); opportunistic bacterial infectious disease (4); urinary tract infection (2); pelvic inflammatory disease (1); osteomyelitis (1); periodontitis (27); rheumatic myocarditis (1); Spirochaetales Infections (5); Central Nervous System Bacterial Infections (37); Gram-Positive Bacterial Infections (107); Bacterial Skin Diseases (3); Sexually Transmitted Diseases (75); Bacterial Lung Diseases (28); Gram-Negative Bacterial Infections (15)
